Pathway: Mucopolysaccharidosis VII. Sly Syndrome
Species: Rattus norvegicus
Database: SMPDB, Enrichment Map gene sets
Identifier: SMP0000556
Note: members projected from human orthologs

Genes (14):
- Agl (amylo-alpha-1,6-glucosidase and 4-alpha-glucanotransferase)
- Amy2
- Gbe1 (1,4-alpha-glucan branching enzyme 1)
- Gck (glucokinase)
- Gpi (glucose-6-phosphate isomerase)
- Gusb (glucuronidase, beta)
- Gys2 (glycogen synthase 2)
- Hk2 (hexokinase 2)
- Pgm1 (phosphoglucomutase 1)
- Pgm2l1 (phosphoglucomutase 2-like 1)
- Pygl (glycogen phosphorylase L)
- Ugdh (UDP-glucose 6-dehydrogenase)
- Ugp2 (UDP-glucose pyrophosphorylase 2)
- Ugt2b34l1 (UDP glucuronosyltransferase 2 family, polypeptide B34 like 1)
